pituitary adenylate cyclase activating polypeptide activity
Macaca mulatta, Gene Ontology annotations

The action characteristic of pituitary adenylate cyclase activating polypeptide, a peptide produced in the hypothalamus that binds to receptors to exert pleiotropic effects including control of neurotransmitter release, vasodilation, bronchodilation, activation of intestinal motility, increase in insulin and histamine secretion, immune modulation, and stimulation of cell proliferation and differentiation.

Identifier: GO:0016521
Synonyms: pituitary adenylyl cyclase activating polypeptide activity
Parent terms: is a hormone activity
Aspect: molecular function
Evidence codes: IBA biological aspect of ancestor; IEA electronic annotation

Genes annotated directly (2):
- A0A5F7ZV16: enables, IBA; IEA
- ADCYAP1 (adenylate cyclase activating polypeptide 1): enables, IEA
